18226221-Table1
Homo sapiens, Harmonizome dataset GeneSigDB Published Gene Signatures

Study: PMID:18226221
Link: http://genesigdb.org/genesigdb/signaturedetail.jsp?signatureId=18226221-Table1
Set type: PubMedID
Association: gene-PubMedID associations by PubMedID of publication reporting gene signature
Measurement: association by data aggregation

Genes (64):
- AMD1 (adenosylmethionine decarboxylase 1)
- AMIGO2 (adhesion molecule with Ig like domain 2)
- APOLD1 (apolipoprotein L domain containing 1)
- ATP13A3 (ATPase 13A3)
- BAG2 (BAG cochaperone 2)
- BCL6 (BCL6 transcription repressor)
- BDNF (brain derived neurotrophic factor)
- BTG1 (BTG anti-proliferation factor 1)
- CCL2 (C-C motif chemokine ligand 2)
- CCN2 (cellular communication network factor 2)
- CCND1 (cyclin D1)
- CCNG2 (cyclin G2)
- CLK1 (CDC like kinase 1)
- CYP1B1 (cytochrome P450 family 1 subfamily B member 1)
- DCK (deoxycytidine kinase)
- DIO2 (iodothyronine deiodinase 2)
- DKK1 (dickkopf Wnt signaling pathway inhibitor 1)
- EDN1 (endothelin 1)
- F3 (coagulation factor III, tissue factor)
- FGF2 (fibroblast growth factor 2)
- FST (follistatin)
- G0S2 (G0/G1 switch 2)
- GABPB2 (GA binding protein transcription factor subunit beta 2)
- GADD45B (growth arrest and DNA damage inducible beta)
- GBP1 (guanylate binding protein 1)
- GBP3 (guanylate binding protein 3)
- GLIPR1 (GLI pathogenesis related 1)
- GPR19 (G protein-coupled receptor 19)
- GRIK1 (glutamate ionotropic receptor kainate type subunit 1)
- ID1 (inhibitor of DNA binding 1)
- IGFBP5 (insulin like growth factor binding protein 5)
- IL7R (interleukin 7 receptor)
- INKA2 (inka box actin regulator 2)
- IRF7 (interferon regulatory factor 7)
- KIF1B (kinesin family member 1B)
- KLF6 (KLF transcription factor 6)
- KLHL24 (kelch like family member 24)
- LTV1 (LTV1 ribosome biogenesis factor)
- MAT2A (methionine adenosyltransferase 2A)
- MMP3 (matrix metallopeptidase 3)
- MSMO1 (methylsterol monooxygenase 1)
- MT1E (metallothionein 1E)
- NAV3 (neuron navigator 3)
- NCOA7 (nuclear receptor coactivator 7)
- NTF3 (neurotrophin 3)
- NXT1 (nuclear transport factor 2 like export factor 1)
- PAK1IP1 (PAK1 interacting protein 1)
- PCMTD1 (protein-L-isoaspartate (D-aspartate) O-methyltransferase domain containing 1)
- PHLDA1 (pleckstrin homology like domain family A member 1)
- PLAU (plasminogen activator, urokinase)
- PNPLA8 (patatin like domain 8, phospholipase A2)
- PPIF (peptidylprolyl isomerase F)
- PTRH2 (peptidyl-tRNA hydrolase 2)
- PTX3 (pentraxin 3)
- RGS20 (regulator of G protein signaling 20)
- RSRP1 (arginine and serine rich protein 1)
- STC2 (stanniocalcin 2)
- STK31 (serine/threonine kinase 31)
- TAF9 (TATA-box binding protein associated factor 9)
- TNFRSF11B (TNF receptor superfamily member 11b)
- TRIM16 (tripartite motif containing 16)
- TSLP (thymic stromal lymphopoietin)
- TXNIP (thioredoxin interacting protein)
- ZBTB1 (zinc finger and BTB domain containing 1)
